Relations of Homo sapiens LINC00842 in curated interaction databases, through Pathway Commons

LINC00842 interacts with VIRMA (BioGRID) [PMID 29507755].